# positive regulation of vascular wound healing (GO:0035470)

Organism: Mus musculus
Source: miEAA, GO Annotations indirect mature

microRNAs (20):
- mmu-miR-210-3p
- mmu-miR-5101
- mmu-miR-129-5p
- mmu-miR-101b-3p
- mmu-miR-150-5p
- mmu-miR-144-3p
- mmu-miR-101a-3p
- mmu-miR-301b-3p
- mmu-miR-9-5p
- mmu-miR-106a-5p
- mmu-miR-31-5p
- mmu-miR-3065-5p
- mmu-miR-17-5p
- mmu-miR-107-3p
- mmu-miR-19b-3p
- mmu-miR-20b-5p
- mmu-miR-17-3p
- mmu-miR-199a-5p
- mmu-miR-34a-5p
- mmu-miR-654-3p
